GO term: trimethylamine monooxygenase activity
Species: Sus scrofa
Database: Gene Ontology annotations
Description: Catalysis of the reaction: N,N,N-trimethylamine + NADPH + H+ + O2 = N,N,N-trimethylamine N-oxide + NADP+ + H2O.
Identifier: GO:0034899
Parent terms: is a oxidoreductase activity, acting on paired donors, with incorporation or reduction of molecular oxygen, NAD(P)H as one donor, and incorporation of one atom of oxygen
Aspect: molecular function
Evidence codes: IEA electronic annotation; ISS sequence or structural similarity

Genes annotated directly (4):
- FMO1 (flavin containing dimethylaniline monoxygenase 1): enables, IEA; ISS
- FMO3 (flavin containing dimethylaniline monoxygenase 3): enables, IEA
- FMO5 (flavin containing dimethylaniline monoxygenase 5): enables, IEA
- LOC100151788 (flavin-containing monooxygenase 5-like): enables, IEA
